Organism: Homo sapiens
Source: Harmonizome dataset GEO Signatures of Differentially Expressed Genes for Diseases
Set type: disease perturbation
Association: gene-disease associations by differential expression of gene following disease perturbation
Measurement: gene expression by microarray

Increased expression (300):
RARS1, ZRANB2, GTF3C2, SERINC3, DDX18, DNAJA2, SLC30A5, H3-3B, CALU, ZNHIT3, NDUFAB1, TSEN34, SS18L2, UQCRH, SLAIN2, TAPBPL, TMEM68, GORASP2, CMC2, ARB2A, ATP6V0C, LONP2, FIP1L1, CIAO2A, MAN2B2,
TMEM115, YME1L1, PMPCA, SINHCAF, PSMD14, TUBB4B, FAM114A2, IFT20, TMA7, SNRPA1, ALDH3A2, RRN3P2, CCDC167, HP1BP3, HAUS6, CD80, CDR2, MAP4K5, M6PR, JMY, SLC31A1, DENND1C, SRP9, LSM11, ATP5IF1,
WTAP, MEF2C, CLCN3, COG3, LSM12, ERCC4, EOLA2, CDK12, CD58, PLOD1, ATP5PD, COXFA4, ENTPD4, GABARAPL2, OAZ1, AK2, TAF9, DHDDS, TSG101, HSP90AB1, PRDX6, APOO, OSBP, CKS2, COPZ1,
PGM3, MSI2, PNN, INTS6, GRN, OCIAD1, WDR12, RCN2, TUBB3, MIIP, MDFIC, CHMP7, HIPK2, PTDSS1, CCNI, TCERG1, ARF4, BCL2A1, NRBF2, SLC25A51, SNRPG, KPNA6, P4HTM, MRPL13, XPO7,
PRKCSH, MT-ND2, ABRAXAS2, TSNAX, PPFIBP2, AFG2B, NOC3L, TMEM214, ARK2N, LMNA, LUC7L2, SERP1, NDUFB5, PPIF, FAM13B, SDF4, C1orf122, MTFMT, SERBP1, PDHA1, AKIRIN1, MRPL17, GFM2, PBK, C8orf33,
SRSF10, TRAF4, CSNK1D, MRPS25, SEC23B, MAPKAP1, GNL3, CFL1, EIF1, SELENOW, ELP3, GLA, FAM120AOS, ASCC3, CLN8, SURF4, KLHL24, FBLL1, BET1L, TMEM138, FPGT, CDC50A, C11orf24, PRRC2C, RMP64,
ATP5MK, ADIPOR1, AP2B1, SNX13, CD40, KRT10, MKRN1, INO80B, ST7, SSR1, SFXN4, YIPF6, MRPL2, ARFGEF1, ATP13A1, DDR2, RNF19A, LYPLAL1, SLC71A3P, PITPNA, ATP5PF, CLSTN1, RPS6KA3, UIMC1, CDC42,
NACA, WBP11, PRDX2, ACBD5, PARK7, MFF, PEDS1, RAD51C, SCPEP1, UFM1, DDX1, ZNF134, N4BP2, SF3B1, TYK2, SLC43A3, PGAM1, TUG1, TBL3, SEPTIN2, ALDH18A1, RBBP7, EIF4H, MAPK14, TIGD1,
AP1G1, BTBD6, NCSTN, TRIM16L, YIF1A, ERO1A, IKZF5, CLIC4, ORMDL1, RACK1, ANAPC5, ATP6V1B2, TTC31, CREBL2, LAPTM5, LY6G5C, FCMR, GMCL1, PDP2, MED19, IARS1, SOD1, BNIP1, PPM1A, AVPI1,
PIGF, DHX15, SEC24C, PPID, UBE2B, RNASEK, GATC, KCTD6, FAM114A1, MRI1, RTL8C, NOL6, SLC26A6, TMF1, LINS1, TMEM167A, FAM199X, NIBAN1, DGLUCY, ACOT13, TCF3, PPP1CB, PSMB3, MAD2L1, SARS2,
NSUN5, DNAJC1, GDI2, GINM1, XRCC5, ZNF514, BAG2, ARMC7, FBXO38, NUTF2, E2F6, KIAA1217, SENP1, SRSF1, NONO, TSLIG2, PCYT1A, DTNBP1, COPB2, EOLA1, RAD21, HUS1, USP10, CCT7, CSTF3,
NPM1, DCAF17, TGFB1, BCKDHA, METTL17, CAPNS1, TMEM147, USP47, RPN2, EIF3D, INO80C, CPSF2, IL2RG, TMEM248, RBM47, BTG3, EIF4A1, GLT8D1, ACTMAP, NSMCE1, ISOC2, SRGN, LOC440434, MSRB1, PHF20

Decreased expression (300):
ME2 STMP1 SUDS3 OCIAD2 NLRC3 TIMM10 LXN IFI16 VTA1 BOD1 VPS4B SMIM26 ANKRD27 CLIC1 FIG4 MND1 GRPEL1 PPP6C CSTF1 KCTD20 DHX16 TMEM14B CDIPT PAIP1 ADAR
NCAPG BLOC1S2 DPP8 RACGAP1 ANKIB1 BIRC6 HAUS2 MRPS10 NCOA4 SNX6 MAGOH MAML1 YWHAQ IRF9 RETREG2 JPT1 RNF115 FGD3 PDZD11 RNF41 MADD PIGCP1 NCOA5 TDRD7 LRRC47
HMGN4 ETF1 CENPK WIPF1 PAFAH1B1 RBM12 KIF4A MARCHF2 TTI1 DROSHA SPIN4 LOC646214 RBCK1 CHMP5 RNF138 NMRAL1 DYNLT1 SUMO3 ZNF174 DECR1 MMD STAU1 GNL2 RDH11 PNMA1
RCSD1 PSMB9 POLR3GL POLR3C INTS8 CYFIP2 ACSL5 BRAP MICA EFR3A DUT FAABTP ADPRM NOL11 BFAR PUM1 CDK1 COG5 GSTZ1 HIBCH TSC1 CHMP4A KATNA1 ARHGAP45 MASTL
CHSY1 CARD8 SMC2 CASP6 ZNHIT1 METAP1 FAM204A SEC62 RAMAC USP30 FAM50B PABIR2 HAUS1 LBR XPC TTC19 KHNYN ASB7 RPL7L1 CCDC25 UBE2K SAP18 SMG8 MZT2A HMGN3
CCDC59 SLC35B4 SERPINB8 IFFO1 PAOX COX11 UBXN2A PREX1 ADSL ASH2L DLEU1 C15orf40 HERC5 DENND6A LSM6 LAP3 MAPK6 LRRC37B ECHS1 NDUFS2 THAP12 WDR76 EIF3G MRPS28 DYNLT3
TMA16 MIS18A EIF4E2 SLC2A4RG FASTKD5 CHEK2 TEX264 ATPAF1 CRYBG3 CETN2 RAB11A GIN1 RRM1 FAM120B SNW1 MRPS9 EPS15 DCAF12 ARMCX6 IRF7 RFC4 CUL5 GLRX ARHGEF6 ADIPOR2
ARL2 MFAP1 FMR1 CSE1L UTP18 S100PBP TRMT1L NAT10 SLTM PIAS4 MITD1 TMEM50B PARP9 CEP120 MAIP1 TAOK3 MRPL10 LIPT1 TLR7 FAM193A PIGX VTI1B SGMS1 CPSF3 SSB
PSMC6 SH3KBP1 RFX5 SELENOH AIFM2 NUP42 RPL26L1 INTS12 TRIM44 BRD1 NOSIP RPUSD4 BNIP2 YWHAB GSTO1 NIN DCP1B C14orf119 PRIM1 MCM6 MRPL27 HIF1AN COMMD2 CABLES2 TBCCD1
PTGR3 MRFAP1L1 LOC400099 OPA3 LAMTOR3 NICN1 FRG1 RNF114 VMA22 LOC339803 POLA1 CSNK2A2 ELOVL1 ZC3HAV1 POLR1A SHOC2 POC1A ZNF75D DTX3L LINC00324 CYP51A1 PITPNB GTF3C5 OPTN PPM1B
LOC93622 IAH1 MOB1A GMEB1 STIL SHISA5 TMSB15A CHAMP1 MTR UBE2D4 C7orf25 ANAPC1 ZNF189 RSL1D1 C2orf69 PTBP3 SDHA THUMPD1 STX17 CHMP6 SNAP47 MMUT USP15 CHCHD7 GPKOW
SMU1 ZNF586 CKAP2L PSMF1 LIX1L SPECC1L COQ3 NDUFS6 VPS54 VIPAS39 UBXN2B CHRAC1 EXOC2 NCAPG2 THAP8 KIF22 SFR1 DNAJC21 ZNF304 RPL31 SAP130 SLC7A6OS FKBP1B TUBA4A BIN1

Set: Epilepsy_lymphoblast_GSE7486
Study: GSE7486
Link: http://www.ncbi.nlm.nih.gov/geo/query/acc.cgi?acc=GSE7486
